ciliary neurotrophic factor binding
Homo sapiens, Gene Ontology annotations

Binding to the cytokine ciliary neurotrophic factor.

Identifier: GO:0070119
Synonyms: CNTF binding
Parent terms: is a cytokine binding
Aspect: molecular function
Evidence codes: IPI physical interaction

Genes annotated directly (1):
- IL6R (interleukin 6 receptor): enables, IPI with CNTF PMID:12643274
